Gene set: regulation of saliva secretion
Species: Homo sapiens
Database: Harmonizome dataset GO Biological Process Annotations 2025
Description: Any process that modulates the frequency, rate or extent of the regulated release of saliva from a cell or a tissue. (Gene Ontology, GO_0046877)
Link: http://amigo.geneontology.org/amigo/term/GO:0046877
Set type: biological process
Association: gene-biological process associations from curated gene annotations
Measurement: association by literature curation

Genes (7):
- OPRK1 (opioid receptor kappa 1)
- NEUROG1 (neurogenin 1)
- DCANP1 (dendritic cell associated nuclear protein 1)
- PPP3CA (protein phosphatase 3 catalytic subunit alpha)
- FGF10 (fibroblast growth factor 10)
- MINDY4 (MINDY lysine 48 deubiquitinase 4)
- TIFAB (TIFA inhibitor)
